Disease: immunodeficiency 94
Species: Xenopus laevis
Database: Alliance of Genome Resources disease annotations
Description: A primary immunodeficiency disease that is characterized by lymphadenopathy, autoinflammation, immunodeficiency with hypogammaglobulinemia, and dysmorphic facial features and that has material basis in heterozygous gain-of-function mutation in the IL6ST gene on chromosome 5q11.
Identifier: DOID:0061064
Synonyms: IMD94; immunodeficiency 94 with autoinflammation and dysmorphic facies
Parent terms: is a autosomal dominant disease; is a Facies; is a Lymphadenopathy; is a Hereditary Autoinflammatory Diseases
Evidence codes: IEA electronic annotation

Associated genes (2):
- il6st.S (interleukin 6 cytokine family signal transducer S homeolog): implicated via orthology, IEA based on IL6ST (Hsa)
- il6st.L (interleukin 6 cytokine family signal transducer L homeolog): implicated via orthology, IEA based on IL6ST (Hsa)
